Phenotype: third meiotic division
Species: Schizosaccharomyces pombe
Database: PomBase single-locus phenotype annotations
Description: A cellular process phenotype in which a cell undergoes an abnormal nuclear division after meiosis II is complete.
Identifier: FYPO:0002773
Synonyms: meiosis termination defect; third meiotic nuclear division
Parent terms: is a abnormal meiosis

Genes whose perturbation gives this phenotype (2):
- mfr1 (ubiquitin ligase Mfr1): mfr1delta (deletion, microscopy) PMID:23628763
- cuf2 (Cu metalloregulatory transcription factor Cuf2): cuf2delta (deletion, microscopy) PMID:23628763
